Peripheral retinal degenerations
Homo sapiens, Enrichr library PheWeb 2019

Set type: genes mapped to variants associated with a trait
Resource: http://pheweb.sph.umich.edu/

Genes (21):
- BZW2 (basic leucine zipper and W2 domains 2)
- CFAP47 (cilia and flagella associated protein 47)
- FLJ00325
- GABBR2 (gamma-aminobutyric acid type B receptor subunit 2)
- HAUS7 (HAUS augmin like complex subunit 7)
- ICE1 (interactor of little elongation complex ELL subunit 1)
- LPAR1 (lysophosphatidic acid receptor 1)
- MBP (myelin basic protein)
- MCPH1 (microcephalin 1)
- MTRR (5-methyltetrahydrofolate-homocysteine methyltransferase reductase)
- NUDCD3 (NudC domain containing 3)
- OLFM3 (olfactomedin 3)
- PDPR (pyruvate dehydrogenase phosphatase regulatory subunit)
- PIRT (phosphoinositide interacting regulator of transient receptor potential channels)
- RASA2 (RAS p21 protein activator 2)
- ROR1 (ROR family WNT receptor 1)
- RTN4 (reticulon 4)
- SLC46A2 (solute carrier family 46 member 2)
- TBC1D2 (TBC1 domain family member 2)
- TLE1 (TLE family member 1, transcriptional corepressor)
- USP25 (ubiquitin specific peptidase 25)
